GO term: 5'-(N(7)-methylguanosine 5'-triphospho)-[mRNA] hydrolase activity
Species: Nakaseomyces glabratus CBS 138
Database: Gene Ontology annotations
Description: Catalysis of the reaction: a 5'-end (N7-methyl 5'-triphosphoguanosine)-ribonucleoside in mRNA + H2O = a 5'-end phospho-ribonucleoside in mRNA + N7-methyl-GDP + H+.
Identifier: GO:0140933
Synonyms: m(7)GpppN-mRNA hydrolase activity
Parent terms: is a pyrophosphatase activity
Aspect: molecular function
Evidence codes: IEA electronic annotation

Genes annotated directly (1):
- CAGL0L04004g: enables, IEA
